# ATP:ADP antiporter activity

Organism: Xenopus tropicalis
Source: Gene Ontology annotations
Aspect: molecular function
Evidence codes: IBA biological aspect of ancestor; IEA electronic annotation

Catalysis of the reaction: ATP(out) + ADP(in) = ATP(in) + ADP(out).

Genes annotated directly (2):
- slc25a4 (solute carrier family 25 member 4): enables, IEA; IBA
- slc25a5 (solute carrier family 25 member 5): enables, IEA; IBA

Identifier: GO:0005471
Synonyms: adenine nucleotide translocase; ADP/ATP carrier protein; ADP/ATP translocase; ATP/ADP exchange; ATP/ADP exchanger
Parent terms: is a ATP transmembrane transporter activity; is a ADP transmembrane transporter activity; is a antiporter activity
